cellular detoxification of methylglyoxal
Macaca mulatta, Gene Ontology annotations

Any process carried out at the cellular level that reduces or removes the toxicity of methylglyoxal. These may include chemical modification or transport of methylglyoxal away from sensitive areas and to compartments or complexes whose purpose is sequestration of the toxic substance.

Identifier: GO:0140041
Parent terms: is a cellular detoxification of aldehyde; part of cellular response to methylglyoxal
Child terms with annotated genes: methylglyoxal catabolic process (5)
Aspect: biological process
Evidence codes: IEA electronic annotation

Genes annotated directly (1):
- PARK7 (Parkinsonism associated deglycase): involved in, IEA

Further genes annotated to more specific terms (4):
GATD1, HAGH, HAGHL, PNKD
